Set: nipa2
Organism: Homo sapiens
Source: Harmonizome dataset GeneRIF Biological Term Annotations
Set type: biological term
Association: gene-biological term associations from literature-supported statements describing functions of genes
Measurement: association by literature curation
non imprinted in Prader-Willi/Angelman syndrome 2. This gene encodes a possible magnesium transporter. This gene is located adjacent to the imprinted domain in the Prader-Willi syndrome deletion region of chromosome 15. Alternate splicing results in multiple transcript variants. Pseudogenes of this gene are found on chromosomes 3, 7 and 21.[provided by RefSeq, May 2010] (NCBI Entrez Gene Database, 81614)

Genes (4):
- CYFIP1 (cytoplasmic FMR1 interacting protein 1)
- NIPA1 (NIPA magnesium transporter 1)
- TUBGCP5 (tubulin gamma complex component 5)
- NIPA2 (NIPA magnesium transporter 2)
